microRNA set: UBTF
Species: Homo sapiens
Database: miEAA, NPInter precursor

microRNAs (2):
- hsa-mir-196a-2
- hsa-mir-26a-1
